Organism: Macaca mulatta
Source: Gene Ontology annotations
Aspect: biological process
Evidence codes: IEA electronic annotation; ISS sequence or structural similarity

Genes annotated directly (4):
- SOX9 (SRY-box transcription factor 9): involved in, ISS
- BMP4 (bone morphogenetic protein 4): involved in, IEA
- GDF2 (growth differentiation factor 2): involved in, IEA
- FOXN1 (forkhead box N1): involved in, IEA

Further genes annotated to more specific terms (37):
BTG1, MACROH2A1, RFX3, TRIM16, SFRP4, COPS3, KDF1, DSP, BMP6, FOXC1, TP73, PROM1, SULT2B1, PKP1, ACVRL1, SFN, NCOA3, BMP2, ZBED2, VDR, ATOH8, MACROH2A2, SERPINE1, LHX1, FOXJ1,
TMEM100, ETV4, MESP1, IPO7, LIF, NUMA1, CYP27B1, MED1, CTNNB1, DSG1, VEZF1, PRKCH

GO term: positive regulation of epithelial cell differentiation
Any process that activates or increases the frequency, rate or extent of epithelial cell differentiation.
Identifier: GO:0030858
Synonyms: up regulation of epithelial cell differentiation; up-regulation of epithelial cell differentiation; upregulation of epithelial cell differentiation
Parent terms: is a regulation of epithelial cell differentiation; is a positive regulation of cell differentiation
Regulates: positively regulates epithelial cell differentiation
Child terms with annotated genes: positive regulation of endothelial cell differentiation (8); positive regulation of epidermal cell differentiation (21); positive regulation of hepatocyte differentiation (1); positive regulation of mesenchymal to epithelial transition involved in metanephros morphogenesis (1); positive regulation of lung ciliated cell differentiation (2); positive regulation of neuroepithelial cell differentiation (5); positive regulation of type B pancreatic cell development (1); positive regulation of nephron tubule epithelial cell differentiation (2)
